PIRENZEPINE
Homo sapiens, Probes & Drugs

Targets (14):
- ALDH1A1 (aldehyde dehydrogenase 1 family member A1): biochemical pActivity 4.6
- ARRB1 (arrestin beta 1): biochemical pActivity 7.31
- CHRM1 (cholinergic receptor muscarinic 1): biochemical pActivity 6.28
- CHRM2 (cholinergic receptor muscarinic 2): antagonist; biochemical pActivity 6.35; cellular pActivity 6.48
- CHRM3 (cholinergic receptor muscarinic 3): antagonist; biochemical pActivity 6.65; cellular pActivity 6.67
- CHRM4 (cholinergic receptor muscarinic 4): antagonist; biochemical pActivity 7.6; cellular pActivity 7.46
- CHRM5 (cholinergic receptor muscarinic 5): antagonist; biochemical pActivity 6.95; cellular pActivity 6.96
- CYP1A2 (cytochrome P450 family 1 subfamily A member 2): biochemical pActivity 5.1
- CYP2D6 (cytochrome P450 family 2 subfamily D member 6 (gene/pseudogene)): biochemical pActivity 4.5
- GMNN (geminin DNA replication inhibitor): biochemical pActivity 4.45
- GPM3: biochemical pActivity 6.96
- LMNA (lamin A/C): biochemical pActivity 4.75
- MACHR-A: biochemical pActivity 6.39
- TAS2R9 (taste 2 receptor member 9): agonist
